# hsa-miR-4703-5p

Organism: Homo sapiens
Source: Harmonizome dataset TargetScan Predicted Conserved microRNA Targets
Set type: microRNA
Association: target gene-microRNA associations predicted using conserved miRNA seed sequences
Measurement: association by computational motif search

Genes (412):
ELOVL2, PCDHAC1, LCLAT1, PCDHA13, PCDHA12, PCDHA11, PCDHA10, ZCCHC3, PCDHA3, PCDHA2, TCF21, PCDHAC2, UNC5A, PCDHA6, BNIP2, PCDHA8, TFEC, APPBP2, PHF13, VPS26C, PCDHA9, PCDHA4, PCDHA1, PCDHA7, PCDHA5,
FAM3C, RAP1GAP2, RASAL2, CRISPLD1, SLC16A4, HS6ST3, CALCR, ELAVL2, ABCD3, CCNL1, ZPLD1, CENPK, KCNN2, PABPC4L, ZMIZ1, IRAK3, ZNF536, C1orf21, NCOA1, WAC, RNF6, TTC5, QSER1, CWC27, VPS36,
NFAT5, PKP4, MAFG, SFRP2, RAP1A, YWHAG, FAM167A, RBFOX1, NAA15, CLASP2, FARP1, PLEKHA3, PSTPIP2, TGFB2, PARP8, RBM24, TRMT2B, SCCPDH, MAG, GRIA2, PPFIA1, SOST, SMARCAD1, ATP1A2, PTP4A2,
SRD5A3, UBE2R2, ELOC, GSE1, SLC35F1, UNC5C, CACNB2, ARHGAP20, OAZ1, DUSP4, LRP2BP, ZC3H14, THSD7A, FOXL2NB, SMAD1, RB1, STAT3, SFRP5, TMEM39A, TRAPPC6B, SYNJ1, ACTC1, VAMP7, SORCS1, CHML,
ZBTB43, DLX1, CCNG1, SHC4, CBLL1, DCTN4, ABTB2, SPATS2L, PFKFB2, JMY, SNX1, SORBS1, ERO1A, USP13, SNX18, ADAT2, NAPG, RRN3, TMEM182, ANKRD33B, CNN3, KAT6A, COMMD8, SIPA1L2, KDM6A,
PPP6R3, EDEM1, CMPK1, SNX30, DCUN1D4, IPMK, PRKCD, ASB8, AKIRIN2, NLGN1, NRP1, SUZ12, ATXN7L1, PTPN5, BCL11A, TULP4, TIMM8B, GIMAP8, FBXL17, DAGLA, ZFY, LNPK, MOB1B, MAB21L1, MICU3,
PTCH1, PTPRJ, ULK1, E2F7, HTR2A, APC, FBXL2, CA8, DPYSL3, RPS6KA3, LTBP1, KCNH5, PURA, KAT6B, BCL11B, SIX3, ADGRL2, TBL1XR1, IRS1, ZBTB39, FAM8A1, CYRIB, CALN1, PCGF3, RAB39A,
RIC8B, ANK2, RAI1, HOOK3, SLBP, RBBP6, SSR1, RARG, DMD, PLEKHG3, UBR5, FOXP1, PROK2, SACS, UBQLN2, ACTN1, KPNA3, PARD6G, REV3L, NEK9, ARRDC3, PRR14L, ATP13A3, SETD7, SSTR1,
FBXW11, WDFY1, SPAST, UBE2B, SH2B3, RBM12, FOXJ3, TUBB3, DGKI, CTCF, STK38L, ERP44, GABRB3, MAP2K4, EXT1, BNIP5, DNAJC3, WAPL, EN2, SATB1, CREG2, AKAP11, HIC2, ZC3H6, CTNND2,
KCNJ12, CLIC4, PCDH9, TMEM97, TBCK, SBK1, SMURF1, AGAP2, TPST2, GRIA3, SRRM1, AMOT, FAT3, DIDO1, CPEB4, MIMS1, TSLIG3A, MXI1, TCF7L2, CUL2, MARCKS, CELF6, KMT5B, ARHGAP17, SNTB2,
TTC28, TMEM26, JPH3, BMPR2, HERC3, HNRNPD, SUFU, ANKRD52, YAP1, RAD23B, NEXMIF, RIC1, USP6NL, FBXO41, DLX6, DTNA, TNKS, RAB35, ACOX1, ASIC1, C11orf58, ENAH, NAP1L1, SERBP1, BPTF,
ADD3, ATP2B1, CLTC, FGF7, CPEB2, SLC31A1, BACH2, CYP21A2, RASSF8, HNRNPA1, HDAC4, VAPA, CDH8, NOL4, UBE2Q1, FOXP2, ZC3H12D, SMAD4, ELAVL3, TRIB2, CTNNA2, SYNCRIP, YTHDC1, ROBO2, TOX3,
KRT80, LOC100507462, ZFX, PPP4R1, TMEM178B, DPH6, ADCYAP1, C10orf95, NFIB, BMI1, PPARGC1B, COMMD3-BMI1, RUNX1T1, CREM, PFN1, EHF, YAF2, TAOK2, RAB11A, MGLL, NR1D2, PATZ1, TET1, SH2D4B, STX3,
MAP3K13, AGFG1, ELAC1, IQSEC1, HAPLN1, UBR3, SOX6, MED13, ARHGEF9, ZFHX4, RBM12B, MEGF9, CLDN1, CYP26B1, RGS7BP, ANTXR1, PLAG1, TET3, ETV1, UBN1, UBE2G1, ZFAND5, CASZ1, PCLO, FAM222B,
SLC23A2, COPS2, SMAD5, FAM76A, STAMBP, SLF2, TRPS1, RAB11FIP2, ZNF275, NFIA, ELL2, EIF4H, TNS1, STON1, YTHDF3, DYRK1A, LPP, CCSER1, WWC2, ARHGAP5, AKAP5, TOR1AIP2, SOX13, MBNL1, THRB,
CCDC6, PHOSPHO2-KLHL23, RTL5, WNK1, KLHL23, U2SURP, PDE7B, ZFHX3, GPR85, PHF8, MCTS1, SPRY3, BBX, MEGF10, CAPRIN1, SRGAP3, SEPTIN11, ATXN3, FCHSD1, MNT, BAHD1, DCUN1D5, TNPO1, KCNN3, ESRRG,
KLHL31, PLXNA4, NAV1, PDE11A, COX15, ANKRD50, CHST3, PHIP, SH3PXD2A, SF3B3, BACH1, PTPN14

Link: http://www.targetscan.org/cgi-bin/targetscan/vert_70/targetscan.cgi?mirg=hsa-miR-4703-5p
